# KM12

Organism: Homo sapiens
Source: Enrichr library DepMap CRISPR GeneDependency CellLines 2023
Set type: genes whose CRISPR knockout reduces the fitness of a cancer cell line
Resource: https://depmap.org/

Genes (369):
ABRAXAS1, ACAD9, ADAT3, ADSS2, ALDOC, AQP7, ARID2, ATP23, ATP2B1, ATP5MC2, ATP5ME, ATP5PF, ATP5PO, BARD1, BET1, BGLAP, BMF, BRCA1, BRCA2, BRI3, BTAF1, C1D, C1QBP, CA5A, CAB39,
CACNB3, CACYBP, CAD, CASC3, CBLL1, CCDC12, CCDC43, CCL7, CDC25A, CDCA3, CEP135, CEP97, CFAP276, CHCHD3, CHKA, CITED4, CKS2, CLK2, CLPB, CMC1, CNOT2, COA5, COA7, COASY, COCH,
COIL, COP1, COQ10B, CORO6, COX11, COX18, COX19, COX5B, COX6B1, COX6C, COXFA4, CPAMD8, CPOX, CS, CTNNB1, CWC25, CXADR, CYC1, DARS2, DDN, DDX28, DEFB129, DET1, DLD, DLGAP3,
DLST, DNAJA1, DNAJC19, DUSP4, EARS2, EEF1A1, EEF1E1, EHMT2, EIF1AY, EIF4H, EIF5B, ENSA, EP300, EPC1, ERAL1, EXOC2, EXOC8, FAF2, FAM222B, FAM229A, FAM50A, FARS2, FCGR1A, FOLH1, FPGS,
FRG2C, GART, GCSH, GGTLC1, GML, GMNN, GOLGA8N, GOT2, GPATCH1, GRAP, GRSF1, GSDMA, GSTM3, H2AC21, H2AC25, H2AC7, H2AC8, H2BC14, H2BC26, H3-3B, H3C4, HAPLN2, HAX1, HIKESHI, HJV,
HNRNPA1, HSD17B10, IER3IP1, IGSF3, IMMT, IMPDH2, INTS4, ISYNA1, KATNB1, KDM8, KEAP1, KIAA1143, KIF18B, KRAS, KRT33A, KRT8, KRTAP12-4, KRTAP21-1, LAGE3, LCE1B, LCE1F, LCE2C, LENG8, LIG3, LRRC37B,
LTB4R, MARCHF9, MATR3, MBTPS2, MDH2, MED10, MED19, MED24, MED7, METTL1, METTL17, MIMS1, MIOS, MKRN1, MLX, MRPL14, MRPL15, MRPL16, MRPL18, MRPL19, MRPL24, MRPL28, MRPL3, MRPL50, MRPL54,
MRPL9, MRPS17, MRPS18B, MRPS28, MRPS31, MRPS35, MRPS6, MRPS7, MRPS9, MSL1, MT1G, MT1X, MT2A, MTCH2, MTERF3, MTHFD1, MTIF2, MTX2, MYBL2, NAMPT, NCOA4, NDUFA1, NDUFA13, NDUFA2, NDUFA6,
NDUFA8, NDUFAF4, NDUFB11, NDUFB4, NDUFB5, NDUFB6, NDUFB8, NDUFC1, NDUFS1, NDUFS2, NDUFS3, NDUFV1, NDUFV2, NEUROG3, NFYA, NIPBL, NME2, NPM1, NUTM2A, NXT1, OR10T2, OR4C46, OR4K1, OR4K13, OR5AU1,
OR6C6, OR8I2, ORC3, OVGP1, PDCL3, PDE12, PDZK1, PEF1, PF4, PFAS, PHF12, PLAC9, PM20D1, PNISR, POLG, POLG2, POLR2M, POM121, PPP6R3, PRCC, PRKACA, PRORP, PRPF39, PRUNE1, PSD4,
PSME1, PSMG1, PTCD1, PTMS, PTTG1, PYURF, RAB10, RAB6A, RALBP1, RBM18, RCC1L, RFC1, RFK, RGP1, RNASEK, RNF212B, RNF40, RNF41, RPL13A, RPL15, RPL21, RPL23A, RPL35A, RPL36A, RPL6,
RPL7L1, RPS10, RPS2, RPSA, RPUSD4, RRN3, RRP36, RTTN, SAP130, SCNM1, SCYL1, SDHB, SELENOH, SEPTIN14, SETDB1, SFTA2, SHC1, SHLD2, SIGLEC11, SINHCAF, SLC1A5, SLC20A1, SLC25A38, SLC25A5, SLC2A1,
SLC30A9, SLC35D2, SLC39A10, SLC7A1, SLC7A5, SMAD4, SMG1, SMS, SNRNP48, SNRPD3, SPAG5, SPICE1, SPRR1B, SREBF1, STK40, STX4, SUMO2, TACC3, TAF13, TEFM, TIGD1, TIMMDC1, TIPARP, TMEM167A, TMEM97,
TNNT2, TOR2A, TPM3, TPRKB, TRIM72, TRMT10C, TRNAU1AP, TROAP, TRUB2, TSC22D2, TUBB4B, TUBD1, TUBE1, TWF1, TWNK, UMPS, UNC119, UQCR10, UQCRB, UQCRQ, USE1, USP1, VTI1B, WAC, WARS2,
WDR36, WDR48, WDR59, WDR70, WRN, XRCC2, YIPF5, YME1L1, YWHAG, YWHAZ, ZDHHC18, ZFC3H1, ZFP36L2, ZFP69, ZNF322, ZNF428, ZNF658, ZNF91, ZNHIT1
